Organism: Mus musculus
Source: Gene Ontology annotations
Aspect: biological process
Evidence codes: IBA biological aspect of ancestor; IDA direct assay; IEA electronic annotation; IGI genetic interaction; IMP mutant phenotype; ISO sequence orthology; ISS sequence or structural similarity

Genes annotated directly (18):
- Actn3 (actinin alpha 3): involved in, IMP (happens during transition between fast and slow fiber) PMID:17828264
- Mir1a-1 (microRNA 1a-1): involved in, IGI with RNAcentral:URS000075D8E6_10090 (occurs in fetal cardiomyocyte) PMID:24481529
- Git1 (GIT ArfGAP 1): involved in, IMP PMID:32460388
- Flcn (folliculin): involved in, IEA; ISO
- Sirt6 (sirtuin 6): involved in, IMP PMID:20141841; IMP PMID:23217706; ISS; IEA; 1 more
- Mir1a-2 (microRNA 1a-2): involved in, IGI with RNAcentral:URS000069B691_10090 (occurs in fetal cardiomyocyte) PMID:24481529
- Mtch2 (mitochondrial carrier 2): acts upstream of or within, IMP (occurs in hematopoietic stem cell) PMID:26219591
- Cbfa2t3 (CBFA2/RUNX1 translocation partner 3): involved in, ISS; ISO
- Pfkfb1 (6-phosphofructo-2-kinase/fructose-2,6-biphosphatase 1): involved in, IGI with Prkaca PMID:16155866
- Ddit4 (DNA-damage-inducible transcript 4): acts upstream of or within, IMP PMID:20176937
- Tigar (Trp53 induced glycolysis regulatory phosphatase): acts upstream of or within, IDA (occurs in cardiac muscle cell; negatively regulates glycolytic process) PMID:20935145 | involved in, IBA
- Stat3 (signal transducer and activator of transcription 3): acts upstream of or within, IMP PMID:22891351
- Ier3 (immediate early response 3): acts upstream of or within, IMP (negatively regulates glycolytic process) PMID:19096392
- Ppara (peroxisome proliferator activated receptor alpha): involved in, IEA; ISO
- Hdac4 (histone deacetylase 4): involved in, IMP PMID:19109424
- Prkaca (protein kinase, cAMP dependent, catalytic, alpha): involved in, IMP PMID:16155866
- Fbp1 (fructose bisphosphatase 1): involved in, ISS; IEA; ISO
- Nupr1 (nuclear protein transcription regulator 1): involved in, ISS; IEA; ISO

Genes annotated directly: involved in, ISO (4):
Myog Ncor1 Ppargc1a Trim63

Further genes annotated to more specific terms (2):
Slc4a1, Ppp2ca

GO term: negative regulation of glycolytic process
Any process that stops, prevents, or reduces the frequency, rate or extent of glycolysis.
Identifier: GO:0045820
Synonyms: down regulation of glycolysis; down-regulation of glycolysis; downregulation of glycolysis
Parent terms: is a regulation of glycolytic process; is a negative regulation of purine nucleotide catabolic process; is a negative regulation of carbohydrate metabolic process; is a negative regulation of ATP metabolic process
Regulates: negatively regulates glycolytic process
Child terms with annotated genes: negative regulation of glycolytic process through fructose-6-phosphate (4)
